# autosomal recessive distal hereditary motor neuronopathy 9

Organism: Xenopus tropicalis
Source: Alliance of Genome Resources disease annotations
Evidence codes: IEA electronic annotation

An autosomal recessive distal hereditary motor neuronopathy characterized by juvenile onset of distal muscle weakness and atrophy, resulting in gait difficulties and that has material basis in homozygous or compound heterozygous mutation in the COQ7 gene on chromosome 16p12.

Associated genes (1):
- coq7 (coenzyme Q7 homolog, ubiquinone): implicated via orthology, IEA based on COQ7 (Hsa)

Identifier: DOID:0081428
Synonyms: distal hereditary motor neuropathy, autosomal recessive 9; HMNR9
Parent terms: is a autosomal recessive distal hereditary motor neuronopathy
